Organism: Mus musculus
Source: Gene Ontology annotations
Aspect: biological process
Evidence codes: IBA biological aspect of ancestor; IEA electronic annotation; ISO sequence orthology; ISS sequence or structural similarity

Genes annotated directly (6):
- Ankzf1 (ankyrin repeat and zinc finger domain containing 1): acts upstream of or within, ISO
- Nemf (nuclear export mediator factor): acts upstream of or within, ISO
- Trmt10c (tRNA methyltransferase 10C, mitochondrial RNase P subunit): involved in, IEA; ISO
- Elac1 (elaC ribonuclease Z 1): acts upstream of or within, ISO
- Trnt1 (tRNA nucleotidyl transferase, CCA-adding, 1): involved in, ISS; IBA; IEA; ISO
- Hsd17b10 (hydroxysteroid (17-beta) dehydrogenase 10): involved in, ISO

GO term: tRNA 3'-terminal CCA addition
Post-transcriptional addition of the terminal 3' CCA sequence to a tRNA which does not encode this sequence within the primary transcript. CCA addition proceeds by the sequential addition of CTP, CTP, and then ATP to the 3' end of the tRNA, yielding a diphosphate with each nucleotide addition.
Identifier: GO:0001680
Parent terms: is a tRNA 3'-end processing
